GO term: chromosome, telomeric repeat region
Species: Schizosaccharomyces pombe
Database: Gene Ontology annotations
Description: A complex of DNA and protein that seals the end of a chromosome. The telomeric repeat DNA consists of simple tandemly repeated sequences specific for each species. Typically one strand is G-rich and the other C-rich. The G-rich strand forms a 3'-terminal overhang, the length of which varies with species. The single strand overhang is bound by a variety of proteins, including telomere capping proteins that bind to the single-stranded DNA and seal the telomeric loop.
Identifier: GO:0140445
Parent terms: is a chromosome, telomeric region
Child terms with annotated genes: telomere cap complex (8)
Aspect: cellular component
Evidence codes: EXP inferred from experiment; IBA biological aspect of ancestor; IDA direct assay; ISO sequence orthology

Genes annotated directly (38):
- bqt1 (bouquet formation protein Bqt1): is active in, IDA (existence overlaps meiotic prophase I) PMID:16615890
- bqt2 (bouquet formation protein Bqt2): is active in, IDA (existence overlaps meiotic prophase I) PMID:16615890
- ccq1 (shelterin complex HEAT repeat subunit Ccq1): is active in, IDA PMID:15546621; IDA PMID:18535244
- cdc13 (G2/M B-type cyclin Cdc13): is active in, EXP (existence overlaps meiotic G2 phase) PMID:29123917
- cdc2 (cyclin-dependent protein kinase Cdk1/Cdc2): is active in, EXP (existence overlaps meiotic G2 phase) PMID:29123917
- cdc20 (DNA polymerase epsilon catalytic subunit Cdc20): is active in, IDA (existence overlaps mitotic S phase) PMID:19214192
- cdc6 (DNA-directed DNA polymerase delta Cdc6): is active in, IDA (existence overlaps mitotic S phase) PMID:19214192
- dna2 (DNA replication endonuclease-helicase Dna2): is active in, IDA PMID:15485922
- est1 (telomerase regulator Est1): is active in, IDA (existence overlaps mitotic cell cycle phase) PMID:29422503
- hus1 (checkpoint clamp complex protein Hus1): is active in, IDA PMID:12196391
- lsm3 (U6 snRNP-associated protein Lsm3): is active in, IDA (existence overlaps mitotic cell cycle phase) PMID:29422503
- mcm2 (MCM DNA helicase complex subunit Mcm2): is active in, IDA (existence overlaps mitotic S phase) PMID:19214192
- mre11 (Mre11 nuclease): is active in, IDA PMID:12196391; IDA PMID:12861005
- nbs1 (Mre11 complex BRCT domain subunit Nbs1): is active in, IDA PMID:19214192
- pfh1 (DNA repair and recombination protein): is active in, IDA (coincident with SO:0000003) PMID:27185885
- pku70 (Ku domain protein Pku70): is active in, IDA PMID:12196391; IDA PMID:12424244; IDA PMID:17715303
- pku80 (Ku domain protein Pku80): is active in, IDA PMID:12424244
- pof8 (LARP7 family RNA-binding protein Pof8/Lar7): is active in, IDA PMID:29422503
- pol1 (DNA-directed DNA polymerase alpha catalytic subunit POL1): is active in, IDA (existence overlaps mitotic S phase) PMID:19214192
- pot1 (shelterin complex subunit Pot1): is active in, IDA PMID:17715303; IDA PMID:19214192
- poz1 (protein Poz1): is active in, IDA PMID:18535244
- rad1 (checkpoint clamp complex protein Rad1): is active in, IDA PMID:12196391
- rad17 (RFC-like checkpoint protein Rad17): is active in, IDA PMID:12196391; IBA
- rad26 (ATR checkpoint kinase regulatory subunit Rad26): is active in, IDA (existence overlaps mitotic S phase) PMID:19214192; IDA PMID:20140190
- rad3 (ATR checkpoint kinase Rad3): is active in, IDA PMID:12196391; IDA PMID:20140190
- rad9 (checkpoint clamp complex protein Rad9): is active in, IDA PMID:12196391
- rap1 (telomere-binding protein Rap1): is active in, IDA PMID:11676924; IDA PMID:11676925; IDA PMID:19214192
- rif1 (telomere length regulator Rif1): is active in, IDA PMID:31289327; IBA
- ssb1 (DNA replication factor A subunit Ssb1): is active in, IDA PMID:14654689; IDA (existence overlaps mitotic S phase) PMID:19214192
- ssb3 (DNA replication factor A subunit Ssb3): is active in, ISO
- stn1 (telomere cap complex subunit Stn1): is active in, IDA PMID:17715303; IDA PMID:19214192
- taz1 (telomere length regulator): is active in, IDA PMID:11676924; IDA PMID:11676925; IDA PMID:15383525; IDA PMID:19214192; 1 more
- tbf1 (DNA-binding factor Trf1): is active in, IDA PMID:17977837
- ten1 (telomere cap complex subunit Ten1): is active in, IDA PMID:17715303
- tlh1 (RecQ type DNA helicase): is active in, IDA PMID:15591066
- tlh2 (RecQ type DNA helicase Tlh1): is active in, IDA PMID:15591066
- tpz1 (telomere-protecting protein): is active in, IDA PMID:18535244
- trt1 (telomerase reverse transcriptase Trt1): is active in, IDA (existence overlaps mitotic S phase) PMID:19214192; IDA (existence overlaps mitotic cell cycle phase) PMID:29422503
